Organism: Drosophila melanogaster
Source: Gene Ontology annotations
Aspect: biological process
Evidence codes: IMP mutant phenotype

Genes annotated directly (1):
- mid (midline): involved in, IMP PMID:15922573

Further genes annotated to more specific terms (5):
- Abd-B (Abdominal B)
- pnt (pointed)
- N (Notch)
- eve (even skipped)
- lqf (liquid facets)

GO term: regulation of cardioblast differentiation
Any process that modulates the frequency, rate or extent of cardioblast differentiation, the process in which a relatively unspecialized mesodermal cell acquires the specialized structural and/or functional features of a cardioblast. A cardioblast is a cardiac precursor cell. It is a cell that has been committed to a cardiac fate, but will undergo more cell division rather than terminally differentiating.
Identifier: GO:0051890
Parent terms: is a regulation of cardiocyte differentiation; is a regulation of stem cell differentiation
Regulates: regulates cardioblast differentiation
Child terms with annotated genes: regulation of cardioblast cell fate specification (5); negative regulation of cardioblast differentiation (4)
